Organism: Mus musculus (genes given as human orthologs)
Source: Harmonizome dataset MPO Gene-Phenotype Associations
Set type: phenotype
Association: gene-phenotype associations from phenotyping studies of knockout mice
Measurement: association by various assays depending on phenotype

Genes (10):
- CACNA1S (calcium voltage-gated channel subunit alpha1 S)
- CAPN6 (calpain 6)
- DLX5 (distal-less homeobox 5)
- GSC (goosecoid homeobox)
- HAND2 (heart and neural crest derivatives expressed 2)
- HOXA2 (homeobox A2)
- HOXA3 (homeobox A3)
- MET (MET proto-oncogene, receptor tyrosine kinase)
- PAX3 (paired box 3)
- POMGNT1 (protein O-linked mannose N-acetylglucosaminyltransferase 1 (beta 1,2-))

Set: abnormal tongue muscle morphology
any structural anomaly of the muscular portion of the tongue (Mammalian Phenotype Ontology, MP_0004136)
Link: http://www.informatics.jax.org/searches/Phat.cgi?id=MP:0004136
